GO term: oxidized purine nucleobase lesion DNA N-glycosylase activity
Species: Arabidopsis thaliana
Database: Gene Ontology annotations
Description: Catalysis of the removal of oxidized purine bases by cleaving the N-C1' glycosidic bond between the oxidized purine and the deoxyribose sugar. The reaction involves the formation of a covalent enzyme-substrate intermediate. Release of the enzyme and free base by a beta-elimination or a beta, gamma-elimination mechanism results in the cleavage of the DNA backbone 3' of the apurinic (AP) site.
Identifier: GO:0008534
Synonyms: oxidized purine base lesion DNA N-glycosylase activity
Parent terms: is a oxidized base lesion DNA N-glycosylase activity
Child terms with annotated genes: 8-oxo-7,8-dihydroguanine DNA N-glycosylase activity (2)
Aspect: molecular function
Evidence codes: IDA direct assay; IEA electronic annotation

Genes annotated directly (2):
- MMH-1 (MUTM homolog-1): enables, IEA
- OGG1 (8-oxoguanine-DNA glycosylase 1): enables, IDA PMID:12627976; IEA

Further genes annotated to more specific terms (1):
- AT4G12740 (HhH-GPD base excision DNA repair family protein)
